KLHL33 (Homo sapiens): relations recorded in curated interaction databases

KLHL33 interacts with ANKRD40 (BioGRID) [PMID 33961781]; ATXN2 (BioGRID) [PMID 33961781]; BAG3 (BioGRID) [PMID 33961781]; BIRC6 (BioGRID) [PMID 33961781]; CCT2 (IntAct/BioGRID) [PMID 28514442, 33961781]; CCT3 (IntAct/BioGRID) [PMID 28514442, 33961781]; CCT4 (IntAct/BioGRID) [PMID 28514442, 33961781]; CCT5 (IntAct/BioGRID) [PMID 28514442, 33961781]; CCT6A (IntAct/BioGRID) [PMID 28514442, 33961781]; CCT6B (IntAct/BioGRID) [PMID 28514442, 33961781]; CCT7 (IntAct/BioGRID) [PMID 28514442, 33961781]; CCT8 (IntAct/BioGRID) [PMID 28514442, 33961781]; CDC42EP1 (BioGRID) [PMID 33961781]; HSPA8 (BioGRID) [PMID 33961781]; HSPD1 (IntAct/BioGRID) [PMID 28514442, 33961781]; KANK2 (BioGRID) [PMID 33961781]; LONP1 (BioGRID) [PMID 33961781]; NUDCD3 (IntAct) [PMID 25036637]; PDCL (BioGRID) [PMID 33961781]; PDCL3 (BioGRID) [PMID 33961781]; SAV1 (BioGRID) [PMID 33961781]; STUB1 (BioGRID) [PMID 33961781]; TCP1 (IntAct/BioGRID) [PMID 28514442, 33961781]; TUBA4A (IntAct/BioGRID) [PMID 28514442]; TUBB1 (IntAct/BioGRID) [PMID 28514442, 33961781].
KLHL33 interacts with TUBB8 (BioGRID) [PMID 33961781].